GO term: lysozyme activity
Species: Dictyostelium discoideum
Database: Gene Ontology annotations
Description: Catalysis of the hydrolysis of the beta-(1->4) linkages between N-acetylmuramic acid and N-acetyl-D-glucosamine residues in a peptidoglycan.
Identifier: GO:0003796
Synonyms: 1,4-N-acetylmuramidase activity; mucopeptide glucohydrolase activity; mucopeptide N-acetylmuramoylhydrolase activity; muramidase activity; N,O-diacetylmuramidase activity
Parent terms: is a hydrolase activity, hydrolyzing O-glycosyl compounds; is a peptidoglycan muralytic activity
Aspect: molecular function
Evidence codes: IBA biological aspect of ancestor; IDA direct assay; IEA electronic annotation; ISS sequence or structural similarity

Genes annotated directly (12):
- alyA (hypothetical protein): enables, IDA PMID:15640146; IDA PMID:33593980
- alyB (hypothetical protein): enables, IEA; ISS PMID:15640146
- alyC (hypothetical protein): enables, IEA; ISS PMID:15640146
- alyD-1 (hypothetical protein): enables, IEA; ISS PMID:15640146
- alyD-2 (hypothetical protein): enables, IEA; ISS PMID:15640146
- alyL (amy family lysozyme-like protein): enables, IDA PMID:33593980; IBA
- cf45-1 (component of the counting factor complex): enables, IDA PMID:39909204; IEA
- cf50-1 (component of the counting factor complex): enables, IDA PMID:39909204; IEA
- cf50-2 (component of the counting factor complex): enables, IDA PMID:39909204; IEA
- DDB_G0278563 (hypothetical protein): enables, IBA
- DDB_G0291137 (hypothetical protein): enables, IBA
- rcdBB (random cDNA clone veg113): enables, IBA

Genes annotated directly: enables, IEA (6):
- DDB_G0274181 (glycoside hydrolase family 25 protein)
- DDB_G0274291 (glycoside hydrolase family 24 protein)
- DDB_G0274831 (glycoside hydrolase family 24 protein)
- DDB_G0276439 (glycoside hydrolase family 25 protein)
- DDB_G0293492 (glycoside hydrolase family 25 protein)
- DDB_G0293566 (glycoside hydrolase family 25 protein)
